Mycoplasmopsis agalactiae PG2: curated Gene Ontology annotations
Source: UniProt-GOA
Evidence codes: IDA direct assay

1,4-lactonase activity (molecular function, GO:0050490)
- MAG6390 (Phospho-furanose lactonase): enables, IDA PMID:24955762
